GO term: positive regulation of macrophage tolerance induction
Species: Rattus norvegicus
Database: Gene Ontology annotations
Description: Any process that increases the frequency, rate, or extent of B cell tolerance induction.
Identifier: GO:0010933
Parent terms: is a positive regulation of tolerance induction; is a regulation of macrophage tolerance induction
Regulates: positively regulates macrophage tolerance induction
Aspect: biological process
Evidence codes: IEA electronic annotation; ISO sequence orthology

Genes annotated directly (1):
- Irak3 (interleukin-1 receptor-associated kinase 3): involved in, IEA; ISO
